microRNA set: Plasmodium vivax Infection
Species: Homo sapiens
Database: miEAA, HMDD precursor

microRNAs (1):
- hsa-mir-451a
